Organism: Homo sapiens
Source: Enrichr library Rummagene transcription factors
Set type: gene sets mined from supplementary tables of open-access papers
Resource: https://rummagene.com/

Genes (24):
RP2, TUB, IFT27, GNAT1, KCNJ13, TMEM237, LRP5, PRPS1, CLCC1, POC5, SEMA4A, NR2E3, PEX2, DRAM2, C1QTNF5, CDH23, GUCA1B, BBS1, REEP6, PAX2, WDR19, MFRP, MTTP, COL9A1

Gene set: PMC10190057-12886 2023 2968 MOESM1 ESM.docx-0-AHR AHR
Study: PMC10190057
